HP_CHOANAL_STENOSIS
Homo sapiens, MSigDB 2026.2.Hs, Human Phenotype Ontology

Choanal stenosis. Abnormal narrowing of the choana (the posterior nasal aperture). [https://orcid.org/0000-0002-0736-9199]

Exact source: HP:0000452

Members (32):
ANKH, ASXL3, AXIN1, BUB1, CEP55, DCHS1, DOT1L, FAAP100, FAM20C, FAT4, FGFR1, FGFR2, FGFR3, FRAS1, IKZF2, KMT2D, MBTPS2, MSL3, NFIX, PAICS, POLR1B, POLR1D, POR, PTDSS1, PTH1R,
RECQL4, SALL4, SCARF2, SETBP1, SOST, TXNL4A, ZRSR2
